GO term: pyrimidine deoxyribonucleoside monophosphate biosynthetic process
Species: Xenopus laevis
Database: Gene Ontology annotations
Description: The chemical reactions and pathways resulting in the formation of pyrimidine deoxynucleoside monophosphate, a compound consisting of a pyrimidine base linked to a deoxyribose sugar esterified with phosphate on the sugar.
Identifier: GO:0009177
Synonyms: pyrimidine deoxyribonucleoside monophosphate anabolism; pyrimidine deoxyribonucleoside monophosphate biosynthesis; pyrimidine deoxyribonucleoside monophosphate formation; pyrimidine deoxyribonucleoside monophosphate synthesis
Parent terms: is a pyrimidine nucleoside monophosphate biosynthetic process; is a deoxyribonucleoside monophosphate biosynthetic process; is a pyrimidine deoxyribonucleoside monophosphate metabolic process
Child terms with annotated genes: dUMP biosynthetic process (2); dTMP biosynthetic process (1)
Aspect: biological process
Evidence codes: IEA electronic annotation

Genes annotated directly (2):
- dut.S (deoxyuridine triphosphatase S homeolog): acts upstream of or within, IEA
- dut.L (deoxyuridine triphosphatase L homeolog): acts upstream of or within, IEA

Further genes annotated to more specific terms (1):
tyms.L
